Organism: Homo sapiens
Source: DSigDB
Evidence: PubChem bioassay activity

Targets (6):
- AR (androgen receptor): Potency 48.5577 uM
- ESR1 (estrogen receptor 1): ER Potency (uM) 46.7296 uM; Potency 54.4827 uM
- NFE2L2 (NFE2 like bZIP transcription factor 2): Potency 61.1306 uM
- NR1I2 (nuclear receptor subfamily 1 group I member 2): Potency 19.9526 uM
- NR3C1 (nuclear receptor subfamily 3 group C member 1): Potency 48.9662 uM
- PPARD (peroxisome proliferator activated receptor delta): Potency 21.8724 uM

Compound: S-BIOALLETHRIN
